increased circulating HDL cholesterol level
Mus musculus, Mouse Genome Informatics, Mammalian Phenotype annotations of single-gene genotypes

higher amount in the blood of the small lipoprotein:cholesterol complex that transports cholesterol out of the arteries and to the liver for reprocessing or excretion

Identifier: MP:0001556
Synonyms: elevated circulating HDL cholesterol level
Parent terms: is a abnormal circulating HDL cholesterol level; is a increased circulating cholesterol level

Genes whose perturbation gives this phenotype (257):
- 1700008P02Rik: 1700008P02Rik<em1(IMPC)J>/1700008P02Rik<em1(IMPC)J>
- Abcc2: Abcc2<tm2b(KOMP)Wtsi>/Abcc2<tm2b(KOMP)Wtsi>
- Abcg2: Abcg2<tm1.1(KOMP)Vlcg>/Abcg2<tm1.1(KOMP)Vlcg>
- Acads: Acads<del-J>/Acads<del-J> PMID:20562441; Acads<Hdlq8-NZB/BlNJ>/Acads<Hdlq8-NZB/BlNJ> PMID:12805272
- Adamts16 (ADAM metallopeptidase with thrombospondin type 1 motif 16): Adamts16<em1(IMPC)H>/Adamts16<em1(IMPC)H>
- Adcy2: Adcy2<tm1a(KOMP)Wtsi>/Adcy2<tm1a(KOMP)Wtsi>
- Adipor1: Adipor1<tm1b(EUCOMM)Hmgu>/Adipor1<tm1b(EUCOMM)Hmgu>
- Adss2: Adss2<tm1b(EUCOMM)Wtsi>/Adss2<+>
- Alg8: Alg8<em1(IMPC)J>/Alg8<+>
- Alms1: Alms1<L2131X>/Alms1<L2131X> PMID:17206865
- Ampd2: Ampd2<tm1b(EUCOMM)Hmgu>/Ampd2<tm1b(EUCOMM)Hmgu>
- Anapc15: Anapc15<tm1.1(KOMP)Vlcg>/Anapc15<+>
- Ankrd11: Ankrd11<tm1b(EUCOMM)Wtsi>/Ankrd11<+>
- Ap2a2: Ap2a2<tm1b(EUCOMM)Wtsi>/Ap2a2<tm1b(EUCOMM)Wtsi>; Ap2a2<em1(IMPC)Wtsi>/Ap2a2<+>
- Apmap: Apmap<em1(IMPC)J>/Apmap<em1(IMPC)J>
- Apoc2: Apoc2<em1Arem>/Apoc2<+> PMID:26574515; Apoc2<em2Arem>/Apoc2<+> PMID:26574515
- Apoe: Apoe<tm1Lmh>/Apoe<tm1Lmh> PMID:7840811; Apoe<tm1Lmh>/Apoe<+> PMID:7840811; Apoe<tm1Unc>/Apoe<tm1Unc> PMID:26368306; 2 more
- Apof: Apof<tm1(KOMP)Vlcg>/Apof<+> PMID:22363685
- Aqp1: Aqp1<tm1b(EUCOMM)Wtsi>/Aqp1<tm1b(EUCOMM)Wtsi>
- Aqp3: Aqp3<tm2b(EUCOMM)Wtsi>/Aqp3<tm2b(EUCOMM)Wtsi>
- Armc10: Armc10<em1(IMPC)J>/Armc10<em1(IMPC)J>
- Arrb2: Arrb2<tm1.1(KOMP)Vlcg>/Arrb2<tm1.1(KOMP)Vlcg>
- Art5: Art5<em1(IMPC)J>/Art5<em1(IMPC)J>
- Arv1 (ARV1 homolog, fatty acid homeostasis modulator): Arv1<tm1.2Geno>/Arv1<+> PMID:29491146
- Aspm: Aspm<tm1a(KOMP)Wtsi>/Aspm<tm1a(KOMP)Wtsi>
- Aspn: Aspn<tm1b(EUCOMM)Hmgu>/Aspn<tm1b(EUCOMM)Hmgu>
- Atp11c: Atp11c<em1(IMPC)J>/Y; Atp11c<em1(IMPC)J>/Atp11c<em1(IMPC)J>
- Atxn7l2: Atxn7l2<em1(IMPC)Mbp>/Atxn7l2<em1(IMPC)Mbp>
- Bbs4: Bbs4<Gt1Nk>/Bbs4<Gt1Nk> PMID:16794820
- Bmal1: Bmal1<tm1.2Shbi>/Bmal1<tm1.2Shbi> PMID:21966465
- Brd9: Brd9<em1(IMPC)Tcp>/Brd9<+>
- Brwd1: Brwd1<em1(IMPC)Tcp>/Brwd1<em1(IMPC)Tcp>
- Bscl2: Bscl2<tm1Geno>/Bscl2<tm1Geno> PMID:23680914; Bscl2<tm1b(EUCOMM)Hmgu>/Bscl2<tm1b(EUCOMM)Hmgu>
- Btbd9: Btbd9<tm1b(EUCOMM)Wtsi>/Btbd9<tm1b(EUCOMM)Wtsi>
- C4bp: C4bp<tm1b(KOMP)Wtsi>/C4bp<tm1b(KOMP)Wtsi>
- Cacng3: Cacng3<tm1Dgen>/Cacng3<tm1Dgen>
- Cav1 (caveolin 1, caveolae protein): Cav1<em2(IMPC)Ics>/Cav1<em2(IMPC)Ics>
- Ccl9: Ccl9<tm1(KOMP)Vlcg>/Ccl9<tm1(KOMP)Vlcg>
- Cd36: Cd36<tm1Mfe>/Cd36<tm1Mfe> PMID:10383407
- Cdc42: Cdc42<tm1b(EUCOMM)Hmgu>/Cdc42<+>
- Cdca8 (cell division cycle associated 8): Cdca8<tm1a(KOMP)Wtsi>/Cdca8<+>
- Ceacam23: Ceacam23<em1(IMPC)Wtsi>/Ceacam23<em1(IMPC)Wtsi>
- Cebpa: Cebpa<m4443Dajl>/Cebpa<m4443Dajl> PMID:18974039
- Cfap119: Cfap119<tm1b(EUCOMM)Hmgu>/Cfap119<tm1b(EUCOMM)Hmgu>
- Chohd5: Chohd5/Chohd5<+> PMID:15342683
- Chohd6: Chohd6/Chohd6<+> PMID:15342683
- chohr1: chohr1/chohr1 PMID:15342683
- chohr2: chohr2/chohr2 PMID:15342683
- chohr3: chohr3/chohr3 PMID:15342683
- Chrna7: Chrna7<tm1b(EUCOMM)Hmgu>/Chrna7<tm1b(EUCOMM)Hmgu>
- Cib2: Cib2<tm1b(EUCOMM)Wtsi>/Cib2<tm1b(EUCOMM)Wtsi>
- Clock: Clock<em1(IMPC)Ccpcz>/Clock<em1(IMPC)Ccpcz>
- Col4a5: Col4a5<tm1b(EUCOMM)Wtsi>/Col4a5<tm1b(EUCOMM)Wtsi>
- Cpe: Cpe<fat>/Cpe<fat> PMID:8177042
- Cps1: Cps1<em1(IMPC)H>/Cps1<+>
- Crygs: Crygs<tm1b(KOMP)Wtsi>/Crygs<tm1b(KOMP)Wtsi>
- Cspg4: Cspg4<tm1Wbst>/Cspg4<tm1Wbst> PMID:22295099
- Ct45a: Ct45a<tm1e(KOMP)Wtsi>/Y; Ct45a<tm1e(KOMP)Wtsi>/Ct45a<tm1e(KOMP)Wtsi>
- Cxcl9: Cxcl9<tm1b(EUCOMM)Wtsi>/Cxcl9<tm1b(EUCOMM)Wtsi>
- Cybrd1: Cybrd1<tm1b(EUCOMM)Hmgu>/Cybrd1<tm1b(EUCOMM)Hmgu>
- Cyp17a1: Cyp17a1<tm1b(EUCOMM)Wtsi>/Cyp17a1<tm1b(EUCOMM)Wtsi>
- Cyp19a1: Cyp19a1<tm1Esi>/Cyp19a1<tm1Esi> PMID:11070087
- Cyp7a1: Cyp7a1<tm1b(EUCOMM)Wtsi>/Cyp7a1<tm1b(EUCOMM)Wtsi>
- Dgkk: Dgkk<em1(IMPC)Ics>/Y
- Dhrs7b: Dhrs7b<em1(IMPC)Mbp>/Dhrs7b<+>
- Dnase2b: Dnase2b<tm1a(EUCOMM)Hmgu>/Dnase2b<tm1a(EUCOMM)Hmgu>
- Dntt (deoxynucleotidyltransferase, terminal): Dntt<tm2b(KOMP)Wtsi>/Dntt<tm2b(KOMP)Wtsi>
- Dsg1c: Dsg1c<em1(IMPC)Mbp>/Dsg1c<em1(IMPC)Mbp>
- Duox2: Duox2<em1(IMPC)Mbp>/Duox2<em1(IMPC)Mbp>
- Duoxa2 (dual oxidase maturation factor 2): Duoxa2<tm1b(KOMP)Wtsi>/Duoxa2<tm1b(KOMP)Wtsi>
- E130308A19Rik (RIKEN cDNA E130308A19 gene): E130308A19Rik<em1(IMPC)J>/E130308A19Rik<em1(IMPC)J>
- Edem1: Edem1<em1(IMPC)Kmpc>/Edem1<em1(IMPC)Kmpc>
- Eftud2: Eftud2<tm1b(KOMP)Wtsi>/Eftud2<+>
- Elk3: Elk3<em1(IMPC)Ics>/Elk3<+>
- Elmod2: Elmod2<tm1b(EUCOMM)Hmgu>/Elmod2<+>
- Elovl5: Elovl5<em1(IMPC)Tcp>/Elovl5<em1(IMPC)Tcp>
- Entr1: Entr1<em1(IMPC)Mbp>/Entr1<em1(IMPC)Mbp>
- Eps15: Eps15<tm1a(KOMP)Wtsi>/Eps15<tm1a(KOMP)Wtsi>
- Ercc8 (excision repaiross-complementing rodent repair deficiency, complementation group 8): Ercc8<em1(IMPC)H>/Ercc8<em1(IMPC)H>
- Esr1: Esr1<tm1Ksk>/Esr1<tm1Ksk> PMID:11095962
- Fam186b: Fam186b<tm1b(KOMP)Mbp>/Fam186b<tm1b(KOMP)Mbp>
- Fam81b: Fam81b<em1(IMPC)J>/Fam81b<em1(IMPC)J>
- Fbxo9: Fbxo9<tm1b(EUCOMM)Hmgu>/Fbxo9<tm1b(EUCOMM)Hmgu>
- Ferry3: D6Wsu163e<tm1b(EUCOMM)Wtsi>/D6Wsu163e<tm1b(EUCOMM)Wtsi>
- Ffar4: Ffar4<tm1Gdds>/Ffar4<tm1Gdds> PMID:22343897
- Fgf10: Fgf10<tm1b(EUCOMM)Wtsi>/Fgf10<+>
- Fgf20: Fgf20<em1(IMPC)Ccpcz>/Fgf20<em1(IMPC)Ccpcz>
- Firrm: Firrm<tm1a(EUCOMM)Hmgu>/Firrm<+>
- Flvcr2: Flvcr2<tm1a(EUCOMM)Hmgu>/Flvcr2<+>
- Fndc7: Fndc7<tm1.1(KOMP)Vlcg>/Fndc7<tm1.1(KOMP)Vlcg>
- Fstl1: Fstl1<tm1b(EUCOMM)Hmgu>/Fstl1<tm1b(EUCOMM)Hmgu>
- Fto: Fto<I367F>/Fto<I367F> PMID:19680540
- Gemin4: Gemin4<em1(IMPC)Ics>/Gemin4<+>
- Gena391: Gena391/Gena391<+>
- Gfpt1: Gfpt1<tm1b(EUCOMM)Wtsi>/Gfpt1<+>
- Ggps1: Ggps1<tm1b(EUCOMM)Wtsi>/Ggps1<+>
- Gimap6: Gimap6<tm1b(KOMP)Wtsi>/Gimap6<tm1b(KOMP)Wtsi>
- Gpr12: Gpr12<tm1Dgen>/Gpr12<tm1Dgen> PMID:16887097
- Grm3: Grm3<tm1b(KOMP)Wtsi>/Grm3<tm1b(KOMP)Wtsi>
- Gt(ROSA)26Sor (gene trap ROSA 26, Philippe Soriano): Gt(ROSA)26Sor<tm1.1(CAG-Fto)Rdc>/Gt(ROSA)26Sor<tm1.1(CAG-Fto)Rdc> PMID:21076408; Gt(ROSA)26Sor<tm1.1(CAG-Fto)Rdc>/Gt(ROSA)26Sor<+> PMID:21076408
- Gulo: Gulo<em1(IMPC)Ccpcz>/Gulo<em1(IMPC)Ccpcz>
- Hbs1l (Hbs1-like (S. cerevisiae)): Hbs1l<tm1a(KOMP)Wtsi>/Hbs1l<tm1a(KOMP)Wtsi>
- Hilpda: Hilpda<tm1Xen>/Hilpda<tm1Xen> PMID:28739822
- Hlb211: Hlb211/?
- Hlb212: Hlb212/?
- Hlb239: Hlb239/?
- Hlb240: Hlb240/?
- hlb243: hlb243/hlb243
- Hlb250: Hlb250/?
- Hlb280: Hlb280/?
- hlb388: hlb388/hlb388
- Hlb396: Hlb396/?
- Hlb397: Hlb397/?
- Hlb446: Hlb446/?
- Hlb476: Hlb476/?
- Hlb477: Hlb477/Hlb477
- Hlb529: Hlb529/?
- Hlb561: Hlb561/?
- Hlb586: Hlb586/?
- Hlb589: Hlb589/?
- Hlb592: Hlb592/?
- Hlb594: Hlb594/?
- Hnf4a: Hnf4a<tm1b(EUCOMM)Hmgu>/Hnf4a<+>
- Hsd11b1: Hsd11b1<tm1Yko>/Hsd11b1<tm1Yko> PMID:11546766; Hsd11b1<tm1Yko>/Hsd11b1<tm1Yko> PMID:15047607
- Hsf2bp: Hsf2bp<tm1a(EUCOMM)Hmgu>/Hsf2bp<tm1a(EUCOMM)Hmgu>
- Hspa5 (heat shock protein family A (Hsp70) member 5): Hspa5<tm1.1(KOMP)Vlcg>/Hspa5<+>
- Il12a: Il12a<tm1b(EUCOMM)Hmgu>/Il12a<tm1b(EUCOMM)Hmgu>
- Il13 (interleukin 13): Il13<tm1.1(KOMP)Vlcg>/Il13<tm1.1(KOMP)Vlcg>
- Impact: Impact<em1(IMPC)Ccpcz>/Impact<em1(IMPC)Ccpcz>
- Irs2: Irs2<tm1Tka>/Irs2<tm1Tka> PMID:12810606
- Kash5 (KASH domain containing 5): Kash5<em1(IMPC)J>/Kash5<em1(IMPC)J>
- Kctd1: Kctd1<em1(IMPC)J>/Kctd1<em1(IMPC)J>
- Kif13b: Kif13b<tm1.1Noh>/Kif13b<tm1.1Noh> PMID:24469637; Kif13b<Gt(AF0005)Wtsi>/Kif13b<Gt(AF0005)Wtsi> PMID:31487503
- Krt34: Krt34<em1(IMPC)Ccpcz>/Krt34<em1(IMPC)Ccpcz>
- Ldlr: Ldlr<Hlb301>/Ldlr<Hlb301>; Ldlr<Hlb301>/Ldlr<+>; Ldlr<tm1Her>/Ldlr<tm1Her> PMID:11445560; 2 more
- Lep: Lep<ob>/Lep<ob> PMID:8177042; Lep<ob>/Lep<ob> PMID:11445560
- Lepr: Lepr<db>/Lepr<db> PMID:8177042; Lepr<tm1b(EUCOMM)Wtsi>/Lepr<tm1b(EUCOMM)Wtsi>; Lepr<db-Nokl>/Lepr<db-Nokl> PMID:34390703; 2 more
- Lipc: Lipc<tm1Unc>/Lipc<tm1Unc> PMID:7852377
- Lipg: Lipg<tm1Chan>/Lipg<tm1Chan> PMID:12601178; Lipg<tm1Chan>/Lipg<+> PMID:12601178; Lipg<tm1Tq>/Lipg<tm1Tq> PMID:12569160; 2 more
- Lonp1: Lonp1<tm1b(EUCOMM)Hmgu>/Lonp1<+>
- Lpcat2: Lpcat2<em1(IMPC)J>/Lpcat2<em1(IMPC)J>
- Lpin1: Lpin1<fld>/Lpin1<fld> PMID:10884287
- Lpl: Lpl<tm1Sem>/Lpl<+> PMID:7759497
- Lrba: Lrba<em1(IMPC)Wtsi>/Lrba<em1(IMPC)Wtsi>
- Lrrk1: Lrrk1<tm1b(KOMP)Wtsi>/Lrrk1<tm1b(KOMP)Wtsi>
- Ltk: Ltk<em1(IMPC)H>/Ltk<em1(IMPC)H>
- Map3k10 (mitogen-activated protein kinase kinase kinase 10): Map3k10<tm1b(EUCOMM)Hmgu>/Map3k10<tm1b(EUCOMM)Hmgu>
- Mcu: Mcu<tm1b(EUCOMM)Hmgu>/Mcu<+>
- Mdk: Mdk<tm1.1(KOMP)Mbp>/Mdk<tm1.1(KOMP)Mbp>
- Med23: Med23<em1(IMPC)Wtsi>/Med23<+>
- Mettl16: Mettl16<tm1b(KOMP)Mbp>/Mettl16<+>
- Mettl22: Mettl22<tm1.1(KOMP)Vlcg>/Mettl22<tm1.1(KOMP)Vlcg>
- Mgst1 (microsomal glutathione S-transferase 1): Mgst1<em1(IMPC)J>/Mgst1<em1(IMPC)J>
- Mir33: Mir33<tm1.1Koho>/Mir33<tm1.1Koho> PMID:20855588
- Mocos: Mocos<em2(IMPC)Ics>/Mocos<+>
- Ms4a4d: Ms4a4d<em1(IMPC)J>/Ms4a4d<em1(IMPC)J>
- Nab1 (Ngfi-A binding protein 1): Nab1<em1(IMPC)H>/Nab1<em1(IMPC)H>
- Ncapd3: Ncapd3<em1(IMPC)J>/Ncapd3<+>
- Nelfcd: Nelfcd<em1(IMPC)J>/Nelfcd<+>
- Nisch: Nisch<tm1b(EUCOMM)Hmgu>/Nisch<tm1b(EUCOMM)Hmgu>
- Nodal: Nodal<tm1b(EUCOMM)Wtsi>/Nodal<+>
- Npy5r: Npy5r<em1(IMPC)H>/Npy5r<em1(IMPC)H>
- Nr1d1: Nr1d1<tm1Schb>/Nr1d1<tm1Schb> PMID:19721697
- Nras: Nras<tm1b(EUCOMM)Hmgu>/Nras<+>
- Ntf5: Ntf5<tm1b(EUCOMM)Hmgu>/Ntf5<tm1b(EUCOMM)Hmgu>
- Ntrk2: Ntrk2<tm1b(EUCOMM)Wtsi>/Ntrk2<+>
- Nxn: Nxn<tm1b(EUCOMM)Wtsi>/Nxn<+>
- Or9g4: Or9g4<em1(IMPC)Mbp>/Or9g4<em1(IMPC)Mbp>
- Otud6a: Otud6a<tm1(KOMP)Vlcg>/Otud6a<tm1(KOMP)Vlcg>
- Pacrg: Pacrg<em1(IMPC)J>/Pacrg<em1(IMPC)J>
- Padi3: Padi3<tm1b(KOMP)Wtsi>/Padi3<tm1b(KOMP)Wtsi>
- Park7: Park7<em1(IMPC)H>/Park7<em1(IMPC)H>
- Pcsk2: Pcsk2<em1(IMPC)H>/Pcsk2<em1(IMPC)H>
- Pdcd6ip: Pdcd6ip<em1(IMPC)Mbp>/Pdcd6ip<em1(IMPC)Mbp>
- Pdzk1 (PDZ domain containing 1): Pdzk1<tm2b(EUCOMM)Wtsi>/Pdzk1<+>
- Phf8: Phf8<em2(IMPC)Wtsi>/Phf8<em2(IMPC)Wtsi>; Phf8<tm1dIcs>/Y; Phf8<tm1dIcs>/Phf8<tm1dIcs>
- Pitpnc1: Pitpnc1<em1(IMPC)Kmpc>/Pitpnc1<em1(IMPC)Kmpc>
- Pld5: Pld5<tm1b(KOMP)Wtsi>/Pld5<tm1b(KOMP)Wtsi>
- Plxnc1: Plxnc1<em1(IMPC)Mbp>/Plxnc1<em1(IMPC)Mbp>
- Pom121l2: Pom121l2<em1(IMPC)J>/Pom121l2<em1(IMPC)J>
- Ppil3: Ppil3<tm1b(EUCOMM)Wtsi>/Ppil3<tm1b(EUCOMM)Wtsi>
- Prlhr: Prlhr<tm1Dgen>/Prlhr<tm1Dgen> PMID:17904108
- Prr5: Prr5<em1(IMPC)J>/Prr5<em1(IMPC)J>
- Ptpn23: Ptpn23<tm1b(EUCOMM)Hmgu>/Ptpn23<+>
- Rab43: Rab43<tm1.1(KOMP)Vlcg>/Rab43<tm1.1(KOMP)Vlcg>
- Rapsn: Rapsn<tm1b(EUCOMM)Wtsi>/Rapsn<+>
- Rars2: Rars2<tm1a(EUCOMM)Wtsi>/Rars2<+>
- Rbl2: Rbl2<tm1b(EUCOMM)Hmgu>/Rbl2<+>
- Rbm14: Rbm14<tm1a(KOMP)Wtsi>/Rbm14<tm1a(KOMP)Wtsi>
- Rec8: Rec8<tm1b(KOMP)Wtsi>/Rec8<tm1b(KOMP)Wtsi>
- Reg3g: Reg3g<tm1a(KOMP)Wtsi>/Reg3g<tm1a(KOMP)Wtsi>
- Resp18: Resp18<tm1.1(KOMP)Vlcg>/Resp18<+>
- Rexo2: Rexo2<tm1b(EUCOMM)Wtsi>/Rexo2<+>
- Rfc1: Rfc1<tm1b(KOMP)Mbp>/Rfc1<+>
- Rgs4: Rgs4<tm1Dgen>/Rgs4<tm1Dgen>
- Rgsc679: Rgsc679/Rgsc679<+>
- Rhag: Rhag<em1(IMPC)Ccpcz>/Rhag<em1(IMPC)Ccpcz>
- Rhpn1: Rhpn1<tm1b(KOMP)Wtsi>/Rhpn1<tm1b(KOMP)Wtsi>
- Rmrp: Rmrp<em1(IMPC)Ccpcz>/Rmrp<+>
- Rnf10: Rnf10<tm1a(KOMP)Wtsi>/Rnf10<tm1a(KOMP)Wtsi>; Rnf10<tm1b(KOMP)Wtsi>/Rnf10<+>
- Rnf14: Rnf14<em1(IMPC)Ccpcz>/Rnf14<em1(IMPC)Ccpcz>
- Rnf25: Rnf25<tm1.1(KOMP)Vlcg>/Rnf25<tm1.1(KOMP)Vlcg>
- S2bpcox16: S2bpcox16<em1(IMPC)J>/S2bpcox16<em1(IMPC)J>
- Scarb1: Scarb1<tm1Dhu>/Scarb1<tm1Dhu> PMID:9539787; Scarb1<Hdlq1-NZB/BlNJ>/Scarb1<Hdlq1-SM/J> PMID:12006675; Scarb1<Hdlq1-NZB/BlNJ>/Scarb1<Hdlq1-NZB/BlNJ> PMID:12006675; 7 more
- Scp2: Scp2<tm1Usee>/Scp2<tm1Usee> PMID:11673458
- Sdc1: Sdc1<em1(IMPC)H>/Sdc1<em1(IMPC)H>
- Serf1: Serf1<tm1a(EUCOMM)Hmgu>/Serf1<tm1a(EUCOMM)Hmgu>
- Serpinb2: Serpinb2<tm1b(EUCOMM)Wtsi>/Serpinb2<tm1b(EUCOMM)Wtsi>
- Shh: Shh<tm1b(EUCOMM)Wtsi>/Shh<+>
- Shkbp1: Shkbp1<em1(IMPC)J>/Shkbp1<em1(IMPC)J>
- Ska2: Ska2<tm1b(KOMP)Wtsi>/Ska2<+>
- Sla2: Sla2<em1(IMPC)Ccpcz>/Sla2<em1(IMPC)Ccpcz>
- Slc10a3 (solute carrier family 10 (sodium/bile acid cotransporter family), member 3): Slc10a3<em1(IMPC)J>/Y
- Slc24a4: Slc24a4<tm1b(KOMP)Wtsi>/Slc24a4<+>
- Slc3a1: Slc3a1<tm1.1(KOMP)Vlcg>/Slc3a1<tm1.1(KOMP)Vlcg>
- Slc46a3: Slc46a3<tm1.1(KOMP)Vlcg>/Slc46a3<tm1.1(KOMP)Vlcg>
- Slc5a5 (solute carrier family 5 (sodium iodide symporter), member 5): Slc5a5<tm1b(KOMP)Wtsi>/Slc5a5<tm1b(KOMP)Wtsi>
- Slc9a9: Slc9a9<em1(IMPC)J>/Slc9a9<em1(IMPC)J>
- Smpd1: Smpd1<tm1Esc>/Smpd1<tm1Esc> PMID:7670466
- Smyd2: Smyd2<tm1a(KOMP)Wtsi>/Smyd2<tm1a(KOMP)Wtsi>
- Snx15: Snx15<tm1.1(KOMP)Vlcg>/Snx15<tm1.1(KOMP)Vlcg>
- Snx6: Snx6<em1(IMPC)J>/Snx6<em1(IMPC)J>
- Soat1: Soat1<tm1Far>/Soat1<tm1Far> PMID:8943057
- Soat2: Soat2<tm1Far>/Soat2<tm1Far> PMID:11100118
- Spryd3: Spryd3<tm1b(EUCOMM)Hmgu>/Spryd3<tm1b(EUCOMM)Hmgu>
- Sstr1: Sstr1<tm1Dgen>/Sstr1<tm1Dgen>
- Stx2: Stx2<tm1b(EUCOMM)Wtsi>/Stx2<tm1b(EUCOMM)Wtsi>
- Taf2: Taf2<tm1b(EUCOMM)Hmgu>/Taf2<+>
- Tbx22: Tbx22<tm1.1(KOMP)Vlcg>/Y
- Tchp: Tchp<tm1a(EUCOMM)Wtsi>/Tchp<tm1a(EUCOMM)Wtsi>
- Tm9sf4: Tm9sf4<tm1a(KOMP)Wtsi>/Tm9sf4<tm1a(KOMP)Wtsi>
- Tmem129: Tmem129<tm1.1(KOMP)Vlcg>/Tmem129<tm1.1(KOMP)Vlcg>
- Tmem51: Tmem51<tm1b(EUCOMM)Hmgu>/Tmem51<tm1b(EUCOMM)Hmgu>
- Tmem87b: Tmem87b<em1(IMPC)J>/Tmem87b<em1(IMPC)J>
- Tmem9b: Tmem9b<em1(IMPC)J>/Tmem9b<em1(IMPC)J>
- Tnfsf4: Tnfsf4<Ath1-C3H/HeJ>/? PMID:3128974; Tnfsf4<Ath1-BALB/cJ>/? PMID:3473481; Tnfsf4<Ath1-PERA/EiJ>/Tnfsf4<Ath1-C57BL/6J> PMID:12420131; 1 more
- Trappc9: Trappc9<tm1a(EUCOMM)Wtsi>/Trappc9<tm1a(EUCOMM)Wtsi> PMID:32877400
- Trh: Trh<em1(IMPC)Tcp>/Trh<em1(IMPC)Tcp>
- Trip13: Trip13<tm1.1(KOMP)Vlcg>/Trip13<tm1.1(KOMP)Vlcg>
- Trpm1: Trpm1<tm1b(KOMP)Wtsi>/Trpm1<tm1b(KOMP)Wtsi>
- Ubiad1: Ubiad1<tm1.1Thka>/Ubiad1<+> PMID:25127365
- Usp11: Usp11<tm1(KOMP)Wtsi>/Y
- Usp47 (ubiquitin specific peptidase 47): Usp47<tm1b(EUCOMM)Wtsi>/Usp47<tm1b(EUCOMM)Wtsi>
- Uts2 (urotensin 2): Uts2<tm1Ags>/Uts2<tm1Ags> PMID:21376094
- Vps33b: Vps33b<tm1a(EUCOMM)Wtsi>/Vps33b<+>
- Wdr41: Wdr41<em1(IMPC)J>/Wdr41<em1(IMPC)J>
- Wdr45: Wdr45<em1(IMPC)J>/Y
- Wdr53 (WD repeat domain 53): Wdr53<em1(IMPC)J>/Wdr53<em1(IMPC)J>
- Yae1d1: Yae1d1<tm1b(EUCOMM)Hmgu>/Yae1d1<+>
- Ydjc: Ydjc<tm1.1(KOMP)Vlcg>/Ydjc<tm1.1(KOMP)Vlcg>
- Zbtb24: Zbtb24<tm1b(EUCOMM)Hmgu>/Zbtb24<+>
- Zc3h13: Zc3h13<em1(IMPC)J>/Zc3h13<+>
- Zfp175: Zfp175<tm1b(EUCOMM)Wtsi>/Zfp175<tm1b(EUCOMM)Wtsi>
- Zfp532: Zfp532<em1(IMPC)J>/Zfp532<+>
- Zfp605: Zfp605<em1(IMPC)J>/Zfp605<em1(IMPC)J>
- Zfp644: Zfp644<em1(IMPC)Ccpcz>/Zfp644<em1(IMPC)Ccpcz>
- Zmym4: Zmym4<em1(IMPC)Wtsi>/Zmym4<+>
